Organism: Escherichia coli K-12 MG1655
Source: iModulonDB, dataset precise1k
Method: independent component analysis of an RNA expression compendium
Expression variance explained: 0.30%

Member genes:
- araD (b0061): L-ribulose-5-phosphate 4-epimerase AraD [Carbohydrate transport and metabolism]
- araA (b0062): L-arabinose isomerase [Carbohydrate transport and metabolism]
- araB (b0063): ribulokinase [Nucleotide transport and metabolism]
- fadE (b0221): acyl-CoA dehydrogenase [Lipid transport and metabolism]
- lacZ (b0344): beta-galactosidase [Carbohydrate transport and metabolism]
- mhpC (b0349): 2-hydroxy-6-ketonona-2,4-dienedioate hydrolase [Function unknown]
- mhpD (b0350): 2-hydroxypentadienoate hydratase [Secondary metabolites biosynthesis, transport, and catabolism]
- mhpF (b0351): acetaldehyde dehydrogenase (acylating) [Secondary metabolites biosynthesis, transport, and catabolism]
- mhpE (b0352): 4-hydroxy-2-oxovalerate aldolase [Amino acid transport and metabolism]
- mhpT (b0353): 3-hydroxyphenylpropionate/3-hydroxycinnamate:H(+) symporter [Inorganic ion transport and metabolism]
- borD (b0557): DLP12 prophage; prophage lipoprotein BorD [Function unknown]
- fabA (b0954): beta-hydroxyacyl-acyl carrier protein dehydratase/isomerase [Lipid transport and metabolism]
- pheT (b1713): phenylalanine--tRNA ligase subunit beta [Translation, ribosomal structure and biogenesis]
- pheS (b1714): phenylalanine--tRNA ligase subunit alpha [Translation, ribosomal structure and biogenesis]
- fabB (b2323): beta-ketoacyl-[acyl carrier protein] synthase I [Lipid transport and metabolism]
- pheA (b2599): fused chorismate mutase/prephenate dehydratase [Amino acid transport and metabolism]
- yqfA (b2899): hemolysin-III family protein [Function unknown]
- pyrE (b3642): orotate phosphoribosyltransferase [Nucleotide transport and metabolism]
- rhaD (b3902): rhamnulose-1-phosphate aldolase [Carbohydrate transport and metabolism]
- rhaA (b3903): L-rhamnose isomerase [Carbohydrate transport and metabolism]
- rhaT (b3907): rhamnose/lyxose:H(+) symporter [Amino acid transport and metabolism]
- tabA (b4252): DUF386 domain-containing toxin-antitoxin biofilm protein TabA [Carbohydrate transport and metabolism]
- yjgL (b4253): protein YjgL
- hsdR (b4350): type I restriction enzyme EcoKI endonuclease component [Replication, recombination and repair]
- yjjB (b4363): putative succinate exporter YjjB [Function unknown]
- yjjP (b4364): putative succinate exporter YjjP [Function unknown]

iModulon: BW25113 iModulon
Function: Accounts for genomic differences between BW25113 and MG1655 substrains
Category: Uncharacterized
